Organism: Homo sapiens
Source: DISEASES (Jensen lab), experiments channel; confidence from 1 to 5

Genes annotated directly (1):
- TRPM3 (transient receptor potential cation channel subfamily M member 3): confidence 1, TIGA

Term: DOID:14313
Identifier: DOID:14313
